NTN1 (Homo sapiens): relations recorded in curated interaction databases

NTN1 interacts with ADORA2B (HPRD) [PMID 11048721]; C1QTNF7 (BioGRID) [PMID 33961781]; CCL3 (BioGRID) [PMID 33961781]; CCL3L1 (BioGRID) [PMID 33961781]; CCL3L3 (BioGRID) [PMID 33961781]; DCC (IntAct/DIP/BioGRID/HPRD) [PMID 9950216, 12810718, 19721007, 20434207, 26190107]; DRAXIN (IntAct) [PMID 26190107]; FGF17 (BioGRID) [PMID 33961781]; HNRNPL (BioGRID) [PMID 28611215]; NEO1 (IntAct/DIP/HPRD) [PMID 8861902, 18719102]; NEUROG3 (IntAct/BioGRID) [PMID 28514442, 33961781]; NOTCH2 (BioGRID) [PMID 33961781]; NPM3 (BioGRID) [PMID 33961781]; OS9 (BioGRID) [PMID 33961781]; PDGFRA (BioGRID) [PMID 33961781]; RPL36 (BioGRID) [PMID 33961781]; RPS19 (BioGRID) [PMID 33961781]; SLURP1 (BioGRID) [PMID 33961781]; ST14 (BioGRID) [PMID 33961781]; UNC5A (BioGRID) [PMID 12810718]; UNC5B (IntAct/DIP) [PMID 18719102, 26190107]; UNC5C (IntAct/DIP/HPRD) [PMID 12810718, 18719102]; VIRMA (BioGRID) [PMID 29507755].